# PMC10363146-41598 2023 38681 MOESM1 ESM.pdf-369-FOXF2 FOXF2

Organism: Homo sapiens
Source: Enrichr library Rummagene transcription factors
Set type: gene sets mined from supplementary tables of open-access papers
Resource: https://rummagene.com/

Genes (23):
ASB11, ATF3, C1QB, CCDC171, CD44, COL4A2, DCP1A, EDIL3, EIF5A2, FAM117A, GSDME, HAUS6, HSPB6, MST1R, MYO7B, NRXN2, RHPN2, RHPN2P1, S100B, SERPINF1, SH2D6, SMTNL1, TATDN1

Study: PMC10363146
